Organism: Gallus gallus
Source: miRDB v6.0
Method: targets predicted by MirTarget, scored from 50 to 100; a score above 80 is most likely real

Predicted targets, score 80 to 90 (5):
BFSP2, GALNT11, PAX2, CD1F, ADCK1

Predicted targets, score 90 to 100 (2):
SLC6A11 RAB12

Transcript models since retired from RefSeq, score 80 or more (3):
XM_015281309 XM_015287407 XM_015281234

microRNA: gga-miR-1565
